Organism: Gallus gallus
Source: Gene Ontology annotations
Aspect: molecular function
Evidence codes: IBA biological aspect of ancestor; IEA electronic annotation

Genes annotated directly (3):
- CYP27A1 (cytochrome P450 family 27 subfamily A member 1): enables, IEA
- CYP24A1 (cytochrome P450 family 24 subfamily A member 1): enables, IEA
- CYP2R1 (cytochrome P450 family 2 subfamily R member 1): enables, IEA; IBA

GO term: vitamin D 25-hydroxylase activity
Catalysis of the reaction: calciol (vitamin D3) + reduced [NADPH--hemoprotein reductase] + O2 = calcidiol + oxidized [NADPH--hemoprotein reductase] + H2O + H+.
Identifier: GO:0030343
Synonyms: cholecalciferol 25-hydroxylase activity; vitamin D3 25-hydroxylase activity
Parent terms: is a steroid hydroxylase activity
